nuclear inner membrane organization
Bos taurus, Gene Ontology annotations

A process that is carried out at the cellular level which results in the assembly, arrangement of constituent parts, or disassembly of the nuclear inner membrane.

Identifier: GO:0071765
Synonyms: nuclear inner membrane organisation
Parent terms: is a nuclear membrane organization
Aspect: biological process
Evidence codes: IEA electronic annotation

Genes annotated directly (1):
- TARDBP (TAR DNA binding protein): involved in, IEA
